Organism: Homo sapiens
Source: Harmonizome dataset GDSC Cell Line Gene Expression Profiles
Set type: cell line
Association: gene-cell line associations by differential expression of gene across cell lines
Measurement: gene expression by microarray

High expression (149):
CLOCK EXOC1 POLR2B SRP72 CEP135 PAICS TMEM165 NAGLU CHIC2 CHI3L1 BMP1 FICD MAN1B1 LHX5 HEXB IKBKG B4GALT7 ZNF174 NDP PPAT PLA2G7 PLXDC1 ATP6V0D1 ITGA5 TPP1
YKT6 BDKRB1 SLC10A3 FLOT1 G6PC3 EPHB2 NAGPA VEGFC CHPF2 AP2M1 PAMR1 TIMP4 STIMATE KRT84 NRBP1 PDLIM4 SLC38A12 ATP6V1F IRAK1 SPHK1 ATP6AP1 GNA12 PSMD2 AMDHD2 GRIA3
HGS SIL1 IGFBP7 LIMK1 S1PR2 CLPTM1 SLC9A1 CYB561D2 LAMP1 PLEKHM2 UBTD1 POMP POFUT2 MMP14 TMEM115 SQSTM1 P3H1 TM9SF1 PCYT1B MOSPD1 GRN CTSA ATP6V0C B3GAT3 SDF4
CELA3B RAMP3 SCAMP4 GNPDA1 MCOLN1 LMF2 RHOC ITGA7 TGFB1 CD63 HTR2A CLCN7 ELK1 RGS3 TEX264 RBBP8 CENPB ANXA10 TNFRSF12A GLB1 POMT1 NID2 MICA TCTA GALNS
HCG9 NOMO2 CLN5 VAC14 STC1 CNTNAP1 FAM50A CUTA CREB3 KRT75 CRYBB1 POMGNT1 CORO2B SRD5A3 GFPT2 WHRN SH3BGRL3 ATP6V0B VKORC1 HS1BP3 LRRC17 ITGBL1 GMPPB PIP5K1C TSSC4
NHERF2 TSC22D4 SLC36A1 COL4A6 PKLR HGF NCDN TMEM53 FAM3A MMP3 BUD23 CLIP2 LAMP2 PRAF2 APEX2 TRIP6 POSTN CAMTA2 NEU1 IQSEC2 MOXD1 ABHD4 SPSB1 MOCS2

Low expression (152):
ATP5MC3, REV1, ARMC8, PPP2R5C, RFPL3, CSDE1, SRSF7, ARIH1, SLC25A36, DLD, MOB4, CCNT2, USP10, PIK3R4, NOS1, ZBTB11, DBP, RPL24, EGR2, SINHCAF, INTS6, PTPN4, SF3B1, RFX7, ANP32A,
ORC4, SSB, ARAP2, ZNF195, TMPO, SUPT20H, CREB1, ZC3H15, GLUD2, SEC24B, UBR5, PPIG, RSRC1, PAK1, SUMO1, PCNP, SRSF9, PPP1CC, SIAH2, RNF13, PCDH7, RAD21, PLCG2, EXOC4, SBNO1,
CNBP, SART3, FNTB, NAA16, MSL2, MTF2, NR2C1, YIPF4, CDKN1B, ATR, HIBADH, CR1, SCAF8, TOPBP1, CEP97, PIAS1, RANBP2, KCNS1, RNF10, MTX2, KALRN, RMND5A, HCLS1, NAA15, BMPR2,
ADNP, RPS6KA5, ZNF552, ENOSF1, PNN, CENPQ, MAPKAPK5, WDR45B, CUZD1, TPD52, MRPL48, PMEL, RNF44, GPN3, AP4E1, GPR75, KHK, CLDN8, SLC6A9, IVNS1ABP, PIKFYVE, LSM14A, PGGT1B, ATP2B2, BTG2,
ARL5A, SCAF11, U2SURP, SOX2, PKP4, NFATC4, UBA6, FASTKD1, CEBPZ, ARID4A, NAA30, RNF138, CCNL1, METAP2, SNRNP35, ZC3H11A, RGS13, LIMS2, CLPX, SNX4, ANAPC1, MARCHF7, DELEC1, PATJ, SKIC8,
PPM1B, FUT6, DHX9, ARID3B, ZC3H7A, LAX1, MRPS22, KPNA4, VRK2, ZNF148, CEP63, RBM8A, PTPN6, ORC1, ARID4B, H4C1, ASH1L, CEP68, PTMA, ANAPC10, NCOA2, METTL5, MDM2, LRTOMT, DDX18,
ACADS, GMCL1

Gene list: SW1783
disease: astrocytoma (Cell Line Ontology, CLO_0009191)
